Organism: Homo sapiens
Source: Orphanet rare diseases and associated genes

Associated genes (1):
- IKZF3 (IKAROS family zinc finger 3): disease-causing germline mutation(s), PMID:38015619

Disease: Immune dysregulation with immunodeficiency due to AIOLOS haploinsufficiency
Identifier: ORPHA:699590
Parent terms: is a Immunodeficiency syndrome with autoimmunity
